maxillary sinus squamous cell carcinoma
Homo sapiens, Rat Genome Database disease ontology annotations

A squamous cell carcinoma that is located in the maxillary sinus.

Identifier: DOID:7910
Synonyms: epidermoid carcinoma of the maxillofacial sinus
Parent terms: is a maxillary sinus cancer; is a squamous cell carcinoma
Evidence codes: IEP expression pattern

Genes annotated directly (1):
- CDKN1A (cyclin dependent kinase inhibitor 1A): IEP PMID:15040115
